Curated Gene Ontology annotations of one organism
Evidence codes: ISS sequence or structural similarity

extracellular region (cellular component, GO:0005576)
- P85514 (Neuropeptide NPF-2): located in, ISS
- Q9TWD6 (Neuropeptide NPF-1): located in, ISS

Organism: Leptinotarsa decemlineata
